actin filament bundle retrograde transport
Danio rerio, Gene Ontology annotations

A process of actin filament bundle distribution that results in the arrangement of actin filament bundles from the periphery toward the interior of the cell.

Identifier: GO:0061573
Parent terms: is a actin filament bundle distribution
Aspect: biological process
Evidence codes: ISS sequence or structural similarity

Genes annotated directly (1):
- shtn1 (shootin 1): involved in, ISS
